WAY-642782
Homo sapiens, Probes & Drugs

Targets (5):
- HTT (huntingtin): biochemical pActivity 4.45
- ALDH1A1 (aldehyde dehydrogenase 1 family member A1): biochemical pActivity 4.4
- FTL (ferritin light chain): biochemical pActivity 5.55
- LMNA (lamin A/C): biochemical pActivity 4.8
- MAPT (microtubule associated protein tau): biochemical pActivity 4.6
